# lactate transmembrane transport

Organism: Canis lupus familiaris
Source: Gene Ontology annotations
Aspect: biological process
Evidence codes: IEA electronic annotation

The process in which lactate is transported across a membrane. Lactate is 2-hydroxypropanoate, CH3-CHOH-COOH; L(+)-lactate is formed by anaerobic glycolysis in animal tissues, and DL-lactate is found in sour milk, molasses and certain fruit juices.

Genes annotated directly: involved in, IEA (4):
SLC5A8, SLC16A3, SLC16A7, SLC5A12

Further genes annotated to more specific terms (2):
LOC119866851, LOC100686848

Identifier: GO:0035873
Synonyms: lactate membrane transport
Parent terms: is a lactate transport; is a carboxylic acid transmembrane transport
Child terms with annotated genes: plasma membrane lactate transport (3)
